# tRNA aminoacylation

Organism: Xenopus tropicalis
Source: Gene Ontology annotations
Aspect: biological process
Evidence codes: IEA electronic annotation

The chemical reactions and pathways by which the various amino acids become bonded to their corresponding tRNAs. The most common route for synthesis of aminoacyl tRNA is by the formation of an ester bond between the 3'-hydroxyl group of the most 3' adenosine of the tRNA and the alpha carboxylic acid group of an amino acid, usually catalyzed by the cognate aminoacyl-tRNA ligase. A given aminoacyl-tRNA ligase aminoacylates all species of an isoaccepting group of tRNA molecules.

Genes annotated directly: acts upstream of or within, IEA (11):
tars3 aars1 qars1 tars2 aars2 ears2 eprs1 aarsd1 farsa tars1 fars2

Further genes annotated to more specific terms (33):
- wars1 (tryptophanyl-tRNA synthetase 1)
- pars2 (prolyl-tRNA synthetase 2, mitochondria)
- vars2 (valyl-tRNA synthetase 2, mitochondrial)
- mars1 (methionyl-tRNA synthetase 1)
- vars1 (valyl-tRNA synthetase 1)
- rars1 (arginyl-tRNA synthetase 1)
- qrsl1 (QRSL1, glutaminyl-tRNA amidotransferase subunit A)
- dars1 (aspartyl-tRNA synthetase 1)
- yars2 (tyrosyl-tRNA synthetase 2)
- hars2 (histidyl-tRNA synthetase 2)
- lars1 (leucyl-tRNA synthetase 1)
- lars2 (leucyl-tRNA synthetase 2)
- gatc (glutamyl-tRNA(Gln) amidotransferase, subunit C)
- mars2 (methionyl-tRNA synthetase 2, mitochondrial)
- lrrc47 (leucine rich repeat containing 47)
- cars1 (cysteinyl-tRNA synthetase 1)
- kars1 (lysyl-tRNA synthetase 1)
- gars1 (glycyl-tRNA synthetase 1)
- sars1 (seryl-tRNA synthetase 1)
- nars1 (asparaginyl-tRNA synthetase 1)
- cars2 (cysteinyl-tRNA synthetase 2, mitochondrial)
- yars1 (tyrosyl-tRNA synthetase 1)
- farsb (phenylalanyl-tRNA synthetase subunit beta)
- hars1 (histidyl-tRNA synthetase 1)
- rars2 (arginyl-tRNA synthetase 2, mitochondrial)
- iars1 (isoleucyl-tRNA synthetase 1)
- iars2 (isoleucyl-tRNA synthetase 2, mitochondrial)
- sars2 (seryl-tRNA synthetase 2, mitochondrial)
- wars2 (tryptophanyl tRNA synthetase 2, mitochondrial)
- gatb (glutamyl-tRNA(Gln) amidotransferase, subunit B)
- dalrd3 (DALR anticodon binding domain containing 3)
- dars2 (aspartyl-tRNA synthetase 2, mitochondrial)
- nars2 (asparaginyl-tRNA synthetase 2, mitochondrial)

Identifier: GO:0043039
Synonyms: aminoacyl-tRNA biosynthesis; aminoacyl-tRNA biosynthetic process; tRNA charging
Parent terms: is a tRNA metabolic process; is a amino acid activation
Child terms with annotated genes: tRNA aminoacylation for protein translation (41); glutaminyl-tRNAGln biosynthesis via transamidation (3)
